TEX28P2 (Homo sapiens): relations recorded in curated interaction databases

TEX28P2 interacts with BLTP2 (IntAct/BioGRID) [PMID 28514442, 33961781]; BNIP1 (IntAct/BioGRID) [PMID 28514442, 33961781]; CDR2 (IntAct/BioGRID) [PMID 32296183]; ENTREP3 (IntAct/BioGRID) [PMID 28514442, 33961781]; EPS8 (IntAct/BioGRID/HPRD) [PMID 16189514]; FBXO28 (IntAct/BioGRID) [PMID 28514442, 33961781]; GRAMD1A (IntAct/BioGRID) [PMID 28514442]; KIF14 (IntAct/BioGRID) [PMID 28514442, 33961781]; KRT27 (IntAct/BioGRID) [PMID 32296183]; KRT31 (IntAct/BioGRID) [PMID 32296183]; NBAS (IntAct/BioGRID) [PMID 28514442, 33961781]; PDE3B (IntAct/BioGRID) [PMID 28514442, 33961781]; POM121 (IntAct/BioGRID) [PMID 28514442, 33961781]; POM121C (BioGRID) [PMID 28514442, 33961781]; RTF2 (IntAct/BioGRID) [PMID 28514442, 33961781]; SARAF (IntAct/BioGRID) [PMID 28514442, 33961781]; SELENOT (IntAct/BioGRID) [PMID 28514442, 33961781]; SMPD2 (IntAct/BioGRID) [PMID 28514442, 33961781]; SNX5 (IntAct/BioGRID) [PMID 28514442, 33961781]; SNX6 (BioGRID) [PMID 33961781]; SPAST (BioGRID) [PMID 33961781]; STX18 (IntAct/BioGRID) [PMID 28514442, 33961781]; THEM6 (BioGRID) [PMID 33961781]; TMCC1 (IntAct/BioGRID) [PMID 28514442, 33961781]; TMCC2 (IntAct/BioGRID) [PMID 28514442, 33961781].
TEX28P2 interacts with TMCC3 (IntAct/BioGRID) [PMID 28514442, 32296183, 33961781]; TMEM201 (IntAct/BioGRID) [PMID 28514442, 33961781]; TRIM13 (IntAct/BioGRID) [PMID 28514442, 33961781]; TRPM7 (IntAct/BioGRID) [PMID 28514442, 33961781]; UPK3BL1 (IntAct/BioGRID) [PMID 28514442, 33961781]; ZNF655 (IntAct/BioGRID) [PMID 32296183]; ZNF770 (BioGRID) [PMID 33961781]; ZNF865 (IntAct/BioGRID) [PMID 28514442, 33961781].